Organism: Mus musculus
Source: miEAA, NPInter mature

microRNAs (13):
- mmu-miR-3099-3p
- mmu-miR-450b-3p
- mmu-miR-27b-3p
- mmu-miR-129-2-3p
- mmu-miR-34a-5p
- mmu-miR-449b
- mmu-miR-34b-3p
- mmu-miR-34c-3p
- mmu-miR-449c-5p
- mmu-miR-449a-5p
- mmu-miR-1197-3p
- mmu-miR-693-3p
- mmu-miR-1968-5p

microRNA set: Marcksl1
